# linoleic acid epoxygenase activity

Organism: Homo sapiens
Source: Gene Ontology annotations
Aspect: molecular function
Evidence codes: IDA direct assay; IEA electronic annotation

Catalysis of an NADPH- and oxygen-dependent reaction that converts linoleic acid to a cis-epoxyoctadecenoic acid.

Genes annotated directly (2):
- CYP2J2 (cytochrome P450 family 2 subfamily J member 2): enables, IDA PMID:11901223
- CYP2C18 (cytochrome P450 family 2 subfamily C member 18): enables, IEA

Identifier: GO:0071614
Synonyms: linoleic acid monooxygenase activity
Parent terms: is a monooxygenase activity; is a oxidoreductase activity, acting on paired donors, with incorporation or reduction of molecular oxygen
